GO term: adrenal gland development
Species: Macaca mulatta
Database: Gene Ontology annotations
Description: The process whose specific outcome is the progression of the adrenal gland over time, from its formation to the mature structure. This gland can either be a discrete structure located bilaterally above each kidney, or a cluster of cells in the head kidney that perform the functions of the adrenal gland. In either case, this organ consists of two cells types, aminergic chromaffin cells and steroidogenic cortical cells.
Identifier: GO:0030325
Parent terms: is a gland development; part of endocrine system development
Child terms with annotated genes: adrenal cortex development (1); adrenal chromaffin cell differentiation (1)
Aspect: biological process
Evidence codes: IBA biological aspect of ancestor; IEA electronic annotation; ISS sequence or structural similarity

Genes annotated directly (1):
- NR0B1 (nuclear receptor subfamily 0 group B member 1): involved in, IBA; IEA; ISS

Genes annotated directly: involved in, IEA (7):
- WT1 (WT1 transcription factor)
- SALL1 (spalt like transcription factor 1)
- DKK3 (dickkopf WNT signaling pathway inhibitor 3)
- STRA6 (signaling receptor and transporter of retinol STRA6)
- WNT4 (Wnt family member 4)
- WNT11 (Wnt family member 11)
- CRHR1 (corticotropin releasing hormone receptor 1)

Further genes annotated to more specific terms (2):
- CITED2 (Cbp/p300 interacting transactivator with Glu/Asp rich carboxy-terminal domain 2)
- INSM1 (INSM transcriptional repressor 1)
